Organism: Homo sapiens
Source: miEAA, miRWalk GO mature

microRNAs (23):
hsa-let-7a-5p hsa-let-7b-5p hsa-miR-122-5p hsa-miR-124-3p hsa-miR-1296-5p hsa-miR-148b-3p hsa-miR-149-5p hsa-miR-155-5p hsa-miR-16-5p hsa-miR-181a-5p hsa-miR-184 hsa-miR-197-3p hsa-miR-204-5p hsa-miR-21-5p hsa-miR-214-3p hsa-miR-335-5p hsa-miR-423-3p hsa-miR-7-5p hsa-miR-708-5p hsa-miR-744-5p hsa-miR-877-3p hsa-miR-877-5p hsa-miR-9-5p

microRNA set: GO2000147 positive regulation of cell motility
